# ERLOTINIB

Organism: Homo sapiens
Source: Probes & Drugs

Targets (129):
- CHRM1 (cholinergic receptor muscarinic 1): cellular pActivity 5.79
- AAK1 (AP2 associated kinase 1): biochemical pActivity 5.92
- FLT4 (fms related receptor tyrosine kinase 4): biochemical pActivity 5.68
- EPHA5 (EPH receptor A5): biochemical pActivity 6.15
- EIF2AK4 (eukaryotic translation initiation factor 2 alpha kinase 4): biochemical pActivity 5.36
- CDC42BPG (CDC42 binding protein kinase gamma): biochemical pActivity 5.47
- EPHA3 (EPH receptor A3): biochemical pActivity 5.62
- PKN2 (protein kinase N2): biochemical pActivity 5.6
- GRK4 (G protein-coupled receptor kinase 4): biochemical pActivity 5.14
- FGR (FGR proto-oncogene, Src family tyrosine kinase): biochemical pActivity 5.96
- TYK2 (tyrosine kinase 2): biochemical pActivity 5.62
- PRKD2 (protein kinase D2): biochemical pActivity 5.6
- JAK2 (Janus kinase 2): biochemical pActivity 5.43; cellular pActivity 5.4
- MAPK4 (mitogen-activated protein kinase 4): biochemical pActivity 5.6
- CAMK2D (calcium/calmodulin dependent protein kinase II delta): biochemical pActivity 5.19
- BMP2K (BMP2 inducible kinase): biochemical pActivity 5.84
- SRC (SRC proto-oncogene, non-receptor tyrosine kinase): biochemical pActivity 6.16
- OPRM1 (opioid receptor mu 1): biochemical pActivity 4.98
- KIT (KIT proto-oncogene, receptor tyrosine kinase): biochemical pActivity 5.8
- TXK (TXK tyrosine kinase): biochemical pActivity 5.42
- TNIK (TRAF2 and NCK interacting kinase): biochemical pActivity 5.35
- BCR (BCR activator of RhoGEF and GTPase): biochemical pActivity 5.74
- DCTPP1 (dCTP pyrophosphatase 1): biochemical pActivity 5.51
- BRAF (B-Raf proto-oncogene, serine/threonine kinase): biochemical pActivity 7.22; cellular pActivity 7.22
- EPHA7 (EPH receptor A7): biochemical pActivity 5.85
- HIPK4 (homeodomain interacting protein kinase 4): biochemical pActivity 5.61
- STK17A (serine/threonine kinase 17a): biochemical pActivity 5.2
- ABCG2 (ATP binding cassette subfamily G member 2 (JR blood group)): biochemical pActivity 6.77
- ERBB2 (erb-b2 receptor tyrosine kinase 2): biochemical pActivity 6.43; cellular pActivity 6.61
- AXL (AXL receptor tyrosine kinase): biochemical pActivity 5.4
- SRPK3 (SRSF protein kinase 3): biochemical pActivity 5.08
- EIF2AK2 (eukaryotic translation initiation factor 2 alpha kinase 2): biochemical pActivity 5.89
- DMPK (DM1 protein kinase): biochemical pActivity 5.54
- TNNI3K (TNNI3 interacting kinase): biochemical pActivity 6.24
- CDK2 (cyclin dependent kinase 2): biochemical pActivity 5.94
- PDGFRB (platelet derived growth factor receptor beta): biochemical pActivity 5.85; cellular pActivity 4.5
- PTK2 (protein tyrosine kinase 2): biochemical pActivity 5.13
- LYN (LYN proto-oncogene, Src family tyrosine kinase): biochemical pActivity 6.28
- TBK1 (TANK binding kinase 1): biochemical pActivity 5.51
- ABCB1 (ATP binding cassette subfamily B member 1): biochemical pActivity 4.58
- EPHA6 (EPH receptor A6): biochemical pActivity 6.2
- ERBB3 (erb-b2 receptor tyrosine kinase 3): biochemical pActivity 5.96; cellular pActivity 8.0
- AURKC (aurora kinase C): biochemical pActivity 6.22
- MKNK1 (MAPK interacting serine/threonine kinase 1): biochemical pActivity 6.16
- MERTK (MER proto-oncogene, tyrosine kinase): biochemical pActivity 6.01
- ULK3 (unc-51 like kinase 3): biochemical pActivity 6.04
- MAPK9 (mitogen-activated protein kinase 9): biochemical pActivity 5.55
- ABCB11 (ATP binding cassette subfamily B member 11): biochemical pActivity 5.21
- MAP3K3 (mitogen-activated protein kinase kinase kinase 3): biochemical pActivity 5.64
- AURKA (aurora kinase A): biochemical pActivity 5.66
- DDR1 (discoidin domain receptor tyrosine kinase 1): biochemical pActivity 6.1
- FLT3 (fms related receptor tyrosine kinase 3): biochemical pActivity 6.3
- COQ8B (coenzyme Q8B): biochemical pActivity 5.6
- SLCO2B1 (solute carrier organic anion transporter family member 2B1): inhibitor; biochemical pActivity 6.28; cellular pActivity 6.27
- CCKAR (cholecystokinin A receptor): biochemical pActivity 5.04
- EGFR (epidermal growth factor receptor): inhibitor
- GAK (cyclin G associated kinase): inhibitor; biochemical pActivity 6.02; cellular pActivity 6.04
- TNK1 (tyrosine kinase non receptor 1): biochemical pActivity 6.2
- DAPK3 (death associated protein kinase 3): biochemical pActivity 5.22
- CYP3A4 (cytochrome P450 family 3 subfamily A member 4): biochemical pActivity 5.2
- PTGS1 (prostaglandin-endoperoxide synthase 1): biochemical pActivity 7.41
- CSNK1E (casein kinase 1 epsilon): biochemical pActivity 6.3
- MKNK2 (MAPK interacting serine/threonine kinase 2): biochemical pActivity 5.9
- PIP4K2C (phosphatidylinositol-5-phosphate 4-kinase type 2 gamma): biochemical pActivity 6.0
- MYLK2 (myosin light chain kinase 2): biochemical pActivity 6.01
- SYK (spleen associated tyrosine kinase): biochemical pActivity 5.8
- STK36 (serine/threonine kinase 36): biochemical pActivity 5.36
- FECH (ferrochelatase): biochemical pActivity 5.16
- MAP3K1 (mitogen-activated protein kinase kinase kinase 1): biochemical pActivity 5.65
- ABCC2 (ATP binding cassette subfamily C member 2): biochemical pActivity 5.0
- RET (ret proto-oncogene): biochemical pActivity 5.89
- MAP3K2 (mitogen-activated protein kinase kinase kinase 2): biochemical pActivity 5.6
- KDM1A (lysine demethylase 1A): biochemical pActivity 4.45; cellular pActivity 4.45
- RPS6KA4 (ribosomal protein S6 kinase A4): biochemical pActivity 5.16
- ERBB4 (erb-b2 receptor tyrosine kinase 4): biochemical pActivity 5.95; cellular pActivity 5.84
- ADORA2A (adenosine A2a receptor): biochemical pActivity 4.75
- ILK (integrin linked kinase): biochemical pActivity 6.37
- STK17B (serine/threonine kinase 17b): biochemical pActivity 5.03
- EPHB1 (EPH receptor B1): biochemical pActivity 5.96
- COQ8A (coenzyme Q8A): biochemical pActivity 5.72
- YES1 (YES proto-oncogene 1, Src family tyrosine kinase): biochemical pActivity 5.66
- MAP3K19 (mitogen-activated protein kinase kinase kinase 19): biochemical pActivity 7.6
- PLK4 (polo like kinase 4): biochemical pActivity 5.72
- TYRO3 (TYRO3 protein tyrosine kinase): biochemical pActivity 5.41
- NR1I2 (nuclear receptor subfamily 1 group I member 2): agonist, inhibitor
- KDR (kinase insert domain receptor): biochemical pActivity 6.2; cellular pActivity 6.1
- ADORA3 (adenosine A3 receptor): biochemical pActivity 5.06
- CSNK1D (casein kinase 1 delta): biochemical pActivity 5.46
- EPHB6 (EPH receptor B6): biochemical pActivity 5.77
- ABL2 (ABL proto-oncogene 2, non-receptor tyrosine kinase): biochemical pActivity 6.7
- RIPK2 (receptor interacting serine/threonine kinase 2): biochemical pActivity 6.17
- LRRK2 (leucine rich repeat kinase 2): biochemical pActivity 5.43
- TIE1 (tyrosine kinase with immunoglobulin like and EGF like domains 1): biochemical pActivity 6.07
- HCK (HCK proto-oncogene, Src family tyrosine kinase): biochemical pActivity 5.75
- BUB1 (BUB1 mitotic checkpoint serine/threonine kinase): biochemical pActivity 6.95
- SLCO1B3 (solute carrier organic anion transporter family member 1B3): cellular pActivity 4.38
- DYRK2 (dual specificity tyrosine phosphorylation regulated kinase 2): biochemical pActivity 5.89
- RAF1 (Raf-1 proto-oncogene, serine/threonine kinase): biochemical pActivity 4.7
- MAP2K5 (mitogen-activated protein kinase kinase 5): biochemical pActivity 6.22
- CHRM2 (cholinergic receptor muscarinic 2): biochemical pActivity 4.88
- FGFR2 (fibroblast growth factor receptor 2): biochemical pActivity 5.72
- LMNA (lamin A/C): biochemical pActivity 5.0
- EPHB4 (EPH receptor B4): biochemical pActivity 5.66
- MAPK10 (mitogen-activated protein kinase 10): biochemical pActivity 5.37
- FRK (fyn related Src family tyrosine kinase): biochemical pActivity 5.7
- STK10 (serine/threonine kinase 10): inhibitor; biochemical pActivity 5.69
- SBK1 (SH3 domain binding kinase 1): biochemical pActivity 5.92
- ACAD11 (acyl-CoA dehydrogenase family member 11): biochemical pActivity 5.38
- SLCO1B1 (solute carrier organic anion transporter family member 1B1): cellular pActivity 4.68
- RIPK4 (receptor interacting serine/threonine kinase 4): biochemical pActivity 5.31
- MET (MET proto-oncogene, receptor tyrosine kinase): biochemical pActivity 5.55
- MINK1 (misshapen like kinase 1): biochemical pActivity 5.6
- CSK (C-terminal Src kinase): biochemical pActivity 5.02
- SIK2 (salt inducible kinase 2): biochemical pActivity 5.58
- ABL1 (ABL proto-oncogene 1, non-receptor tyrosine kinase): biochemical pActivity 6.48
- LTK (leukocyte receptor tyrosine kinase): biochemical pActivity 6.05
- AURKB (aurora kinase B): biochemical pActivity 5.85
- JAK3 (Janus kinase 3): biochemical pActivity 6.16
- BLK (BLK proto-oncogene, Src family tyrosine kinase): biochemical pActivity 6.72
- ALK (ALK receptor tyrosine kinase): biochemical pActivity 5.92
- SLK (STE20 like kinase): biochemical pActivity 7.3
- FLT1 (fms related receptor tyrosine kinase 1): biochemical pActivity 5.36
- CIT (citron rho-interacting serine/threonine kinase): biochemical pActivity 6.17
- TTK (TTK protein kinase): biochemical pActivity 5.43
- SLC22A1 (solute carrier family 22 member 1): cellular pActivity 4.79
- LCK (LCK proto-oncogene, Src family tyrosine kinase): biochemical pActivity 6.44
- EPHA8 (EPH receptor A8): biochemical pActivity 6.03
- PDGFRA (platelet derived growth factor receptor alpha): biochemical pActivity 5.75; cellular pActivity 5.09
- SLC29A1 (solute carrier family 29 member 1 (Augustine blood group)): biochemical pActivity 4.54
